Transcription factor: FOXJ2 (forkhead box J2)
Species: Homo sapiens
Database: DoRothEA
Confidence scale: A (highest, curated) to E (lowest, predicted from motifs or co-expression)

Confidence C, positive mode of regulation (37):
- AZI2 (5-azacytidine induced 2)
- OSR2 (odd-skipped related transciption factor 2)
- CFAP69 (cilia and flagella associated protein 69)
- FOXP1 (forkhead box P1)
- JAK1 (Janus kinase 1)
- FHL1 (four and a half LIM domains 1)
- ERMN (ermin)
- OTUD5 (OTU deubiquitinase 5)
- SAMSN1 (SAM domain, SH3 domain and nuclear localization signals 1)
- SUN1 (Sad1 and UNC84 domain containing 1)
- PCGF5 (polycomb group ring finger 5)
- CC2D2A (coiled-coil and C2 domain containing 2A)
- CWC27 (CWC27 spliceosome associated cyclophilin)
- CRB1 (crumbs cell polarity complex component 1)
- HBP1 (HMG-box transcription factor 1)
- BFSP1 (beaded filament structural protein 1)
- TNXB (tenascin XB)
- MAK (male germ cell associated kinase)
- PIK3CA (phosphatidylinositol-4,5-bisphosphate 3-kinase catalytic subunit alpha)
- ANTXR2 (ANTXR cell adhesion molecule 2)
- HIBADH (3-hydroxyisobutyrate dehydrogenase)
- DNAI7 (dynein axonemal intermediate chain 7)
- TNRC18 (trinucleotide repeat containing 18)
- LRBA (LPS responsive beige-like anchor protein)
- FAM81B (family with sequence similarity 81 member B)
- TRA2A (transformer 2 alpha homolog)
- RHOBTB1 (Rho related BTB domain containing 1)
- PER1 (period circadian regulator 1)
- SELENOP (selenoprotein P)
- PRPF8 (pre-mRNA processing factor 8)
- WEE1 (WEE1 G2 checkpoint kinase)
- DNAJC16 (DnaJ heat shock protein family (Hsp40) member C16)
- ARID4A (AT-rich interaction domain 4A)
- STAG2 (STAG2 cohesin complex component)
- QTRT2 (queuine tRNA-ribosyltransferase accessory subunit 2)
- ZBTB20 (zinc finger and BTB domain containing 20)
- FAM13A (family with sequence similarity 13 member A)
